Organism: Homo sapiens
Source: KEA3, BioGRID 2021 library
Content: binding partners from BioGRID

Interacting proteins (99):
AFDN, AGAP1, ANKRD34A, APP, APPBP2, ARHGAP21, ATRIP, BRCA1, CAMSAP2, CBY1, CCND3, CCNY, CCNYL1, CDC25B, CDK17, CDK18, CDK2, CDK5, CDK5R1, CDK8, CGN, CILK1, CSNK2A1, CSNK2A2, CSNK2B,
DCLK1, DENND1A, DENND4C, DEPDC1B, EDC3, EIF4E2, FAM110A, FAM110B, FAM53C, GAB2, GIGYF1, GTF2F1, HDAC4, HEXIM1, ISG20L2, KCTD3, KIF13B, KIF14, KIF1C, KRAS, KSR1, LARP7, LIMA1, LMNA, LRFN1,
MAGI1, MAP3K21, MAPKAP1, MAST3, MCMBP, MELK, MYC, NADK, NF1, NRAS, NUP54, PHLDB2, PJA1, PKM, PLEKHA4, PLEKHA5, PLEKHA7, PPM1H, PPP2CB, PPP2R2A, PPP2R2D, RAB3IP, RASAL2, RTKN, S100A10,
SCLT1, SH3BP4, SH3KBP1, SH3PXD2A, SIPA1L1, SIRPA, SNX27, SRGAP2, SRSF12, SYDE1, TBC1D25, TESK2, TIAM1, USP21, XPO1, YWHAB, YWHAE, YWHAG, YWHAH, YWHAQ, YWHAZ, ZBTB14, ZBTB21, ZNF638

Kinase: CDK16 (cyclin dependent kinase 16)
